# GOMF_GLYCINE_SODIUM_SYMPORTER_ACTIVITY

Organism: Homo sapiens
Source: MSigDB 2026.2.Hs, GO molecular function

glycine:sodium symporter activity

Members (7):
- SLC38A1 (solute carrier family 38 member 1)
- SLC38A2 (solute carrier family 38 member 2)
- SLC38A4 (solute carrier family 38 member 4)
- SLC6A17 (solute carrier family 6 member 17)
- SLC6A19 (solute carrier family 6 member 19)
- SLC6A5 (solute carrier family 6 member 5)
- SLC6A9 (solute carrier family 6 member 9)

Exact source: GO:0015375
